Organism: Homo sapiens
Source: miEAA, GO Annotations indirect mature

microRNAs (469):
hsa-miR-4519 hsa-miR-7106-5p hsa-miR-4640-5p hsa-miR-4458 hsa-miR-103a-3p hsa-miR-3913-3p hsa-miR-4755-3p hsa-miR-526b-3p hsa-miR-7515 hsa-miR-9-5p hsa-miR-181d-5p hsa-miR-4761-5p hsa-miR-4685-3p hsa-miR-544a hsa-miR-1179 hsa-miR-630 hsa-miR-6807-5p hsa-miR-6792-3p hsa-miR-4514 hsa-miR-29a-3p hsa-miR-6785-5p hsa-miR-1321 hsa-miR-3130-3p hsa-miR-7847-3p hsa-miR-224-3p
hsa-miR-3201 hsa-miR-15a-3p hsa-miR-1262 hsa-miR-3175 hsa-miR-552-3p hsa-miR-4478 hsa-miR-4791 hsa-miR-2682-3p hsa-miR-500a-3p hsa-miR-362-3p hsa-miR-6499-3p hsa-miR-548c-3p hsa-miR-574-5p hsa-miR-33b-5p hsa-miR-223-5p hsa-miR-6825-5p hsa-miR-1273h-5p hsa-miR-1237-3p hsa-miR-6804-3p hsa-miR-18a-5p hsa-miR-590-3p hsa-miR-4747-5p hsa-miR-26a-5p hsa-miR-4691-5p hsa-miR-193b-3p
hsa-miR-410-3p hsa-miR-4699-5p hsa-miR-200a-3p hsa-miR-3662 hsa-miR-361-5p hsa-miR-520b-3p hsa-miR-4701-3p hsa-miR-3187-5p hsa-miR-25-3p hsa-miR-1299 hsa-miR-4684-3p hsa-miR-26b-5p hsa-miR-650 hsa-miR-512-5p hsa-miR-5589-5p hsa-miR-155-5p hsa-miR-4316 hsa-let-7e-5p hsa-miR-6878-5p hsa-miR-28-5p hsa-miR-3927-3p hsa-miR-520h hsa-miR-3689a-3p hsa-miR-30b-5p hsa-miR-122-5p
hsa-miR-3074-5p hsa-miR-520a-3p hsa-miR-6129 hsa-miR-6794-5p hsa-miR-5698 hsa-miR-1285-3p hsa-miR-7703 hsa-miR-1915-3p hsa-miR-5009-3p hsa-miR-139-5p hsa-miR-148a-3p hsa-miR-34a-5p hsa-miR-3649 hsa-miR-510-5p hsa-miR-665 hsa-miR-494-3p hsa-let-7i-5p hsa-miR-616-3p hsa-miR-5571-5p hsa-miR-4781-5p hsa-miR-5586-3p hsa-miR-6074 hsa-miR-1224-5p hsa-miR-1205 hsa-miR-520e-3p
hsa-miR-6808-5p hsa-miR-4711-5p hsa-miR-548ap-3p hsa-miR-887-5p hsa-miR-3929 hsa-miR-181b-5p hsa-miR-6827-3p hsa-miR-6880-5p hsa-miR-4722-3p hsa-miR-3679-5p hsa-miR-197-3p hsa-let-7b-5p hsa-miR-1343-5p hsa-miR-449a hsa-miR-6791-3p hsa-miR-1-3p hsa-miR-512-3p hsa-miR-6507-3p hsa-miR-4797-5p hsa-miR-6766-5p hsa-miR-98-5p hsa-miR-509-3-5p hsa-miR-6778-5p hsa-miR-184 hsa-miR-101-5p
hsa-miR-627-3p hsa-miR-130b-3p hsa-miR-625-5p hsa-miR-671-5p hsa-miR-6867-5p hsa-miR-1229-3p hsa-miR-6788-5p hsa-miR-363-5p hsa-miR-141-5p hsa-miR-224-5p hsa-miR-4786-3p hsa-miR-375-3p hsa-miR-3158-5p hsa-miR-505-5p hsa-miR-383-5p hsa-miR-206 hsa-miR-6745 hsa-miR-503-5p hsa-miR-6874-5p hsa-miR-3163 hsa-miR-7-5p hsa-miR-4793-3p hsa-miR-7977 hsa-miR-1910-3p hsa-miR-6781-3p
hsa-miR-937-5p hsa-miR-4500 hsa-miR-4782-5p hsa-miR-708-5p hsa-miR-6893-5p hsa-miR-24-2-5p hsa-miR-3139 hsa-miR-6763-5p hsa-miR-6890-3p hsa-miR-7156-3p hsa-miR-96-5p hsa-miR-4302 hsa-miR-30a-5p hsa-miR-6881-3p hsa-miR-17-5p hsa-let-7g-5p hsa-miR-106b-5p hsa-miR-497-3p hsa-miR-4728-5p hsa-miR-1258 hsa-miR-374a-3p hsa-miR-4789-5p hsa-miR-29c-3p hsa-miR-335-5p hsa-miR-5590-3p
hsa-miR-6771-3p hsa-miR-520c-3p hsa-miR-367-3p hsa-miR-205-5p hsa-miR-4451 hsa-miR-3934-5p hsa-miR-143-3p hsa-miR-5088-3p hsa-miR-6840-3p hsa-miR-186-3p hsa-miR-1226-3p hsa-miR-4774-3p hsa-miR-302d-3p hsa-miR-21-5p hsa-miR-6506-5p hsa-miR-6875-5p hsa-miR-660-3p hsa-miR-148b-3p hsa-miR-6511b-3p hsa-miR-3185 hsa-miR-5186 hsa-miR-302b-3p hsa-miR-215-5p hsa-miR-92a-2-5p hsa-miR-3605-5p
hsa-miR-1277-5p hsa-miR-6829-3p hsa-miR-34b-5p hsa-miR-3160-3p hsa-miR-196b-5p hsa-miR-376c-3p hsa-miR-1233-5p hsa-miR-218-5p hsa-miR-4279 hsa-miR-548e-5p hsa-miR-548t-5p hsa-miR-3678-3p hsa-miR-3689c hsa-miR-4768-3p hsa-miR-135a-5p hsa-miR-4689 hsa-miR-6763-3p hsa-miR-548aw hsa-miR-4684-5p hsa-miR-125a-5p hsa-miR-767-5p hsa-miR-15a-5p hsa-miR-3117-3p hsa-miR-34a-3p hsa-miR-144-5p
hsa-miR-142-5p hsa-miR-6778-3p hsa-miR-3941 hsa-miR-3120-3p hsa-miR-6133 hsa-miR-214-3p hsa-miR-6849-3p hsa-miR-192-5p hsa-let-7d-5p hsa-miR-20b-5p hsa-miR-1-5p hsa-miR-4438 hsa-miR-372-3p hsa-miR-6826-5p hsa-miR-6834-5p hsa-miR-6853-5p hsa-miR-324-3p hsa-miR-6776-5p hsa-miR-6835-3p hsa-miR-4257 hsa-miR-548t-3p hsa-miR-6779-5p hsa-miR-146a-5p hsa-miR-4723-5p hsa-miR-27a-3p
hsa-let-7c-5p hsa-miR-939-3p hsa-miR-302c-3p hsa-miR-4443 hsa-miR-17-3p hsa-miR-7151-3p hsa-miR-6127 hsa-miR-140-3p hsa-miR-4707-5p hsa-miR-3943 hsa-miR-106a-5p hsa-miR-545-5p hsa-miR-6511a-5p hsa-miR-4775 hsa-miR-5706 hsa-miR-7154-3p hsa-miR-302a-3p hsa-miR-4726-5p hsa-miR-181c-5p hsa-miR-451a hsa-miR-6860 hsa-miR-200b-3p hsa-miR-1185-5p hsa-miR-1184 hsa-miR-522-3p
hsa-miR-4753-5p hsa-miR-203a-3p hsa-miR-504-5p hsa-miR-527 hsa-miR-320a-3p hsa-miR-6799-5p hsa-let-7g-3p hsa-miR-302e hsa-miR-3940-3p hsa-miR-548aa hsa-miR-6756-5p hsa-miR-766-3p hsa-miR-124-3p hsa-miR-4436a hsa-miR-3913-5p hsa-miR-4789-3p hsa-miR-6504-3p hsa-miR-526b-5p hsa-miR-6128 hsa-miR-6736-5p hsa-miR-3122 hsa-miR-4321 hsa-miR-450a-1-3p hsa-miR-550b-2-5p hsa-miR-7160-5p
hsa-miR-518a-5p hsa-miR-93-5p hsa-miR-5702 hsa-miR-1279 hsa-miR-5193 hsa-miR-508-5p hsa-miR-483-3p hsa-miR-34c-5p hsa-miR-448 hsa-miR-340-3p hsa-miR-200c-3p hsa-miR-6870-5p hsa-miR-5683 hsa-miR-181a-5p hsa-miR-603 hsa-miR-6513-5p hsa-miR-2115-3p hsa-miR-595 hsa-miR-30b-3p hsa-miR-875-3p hsa-miR-6512-3p hsa-miR-759 hsa-miR-20a-5p hsa-miR-377-5p hsa-miR-101-3p
hsa-miR-498-5p hsa-miR-5011-5p hsa-miR-939-5p hsa-miR-92a-3p hsa-miR-195-5p hsa-miR-619-5p hsa-miR-149-3p hsa-miR-6747-3p hsa-miR-30c-1-3p hsa-miR-2467-5p hsa-miR-329-3p hsa-miR-1976 hsa-miR-3679-3p hsa-miR-4282 hsa-miR-3150a-3p hsa-miR-4284 hsa-miR-491-5p hsa-miR-1227-3p hsa-miR-4692 hsa-miR-3915 hsa-miR-519d-3p hsa-miR-5693 hsa-miR-204-5p hsa-miR-4252 hsa-miR-497-5p
hsa-miR-520g-3p hsa-miR-363-3p hsa-miR-483-5p hsa-miR-5000-3p hsa-miR-8058 hsa-miR-378j hsa-miR-6883-5p hsa-miR-6839-5p hsa-miR-302a-5p hsa-miR-340-5p hsa-miR-4510 hsa-miR-489-3p hsa-miR-4418 hsa-miR-24-3p hsa-miR-6727-3p hsa-miR-5589-3p hsa-miR-136-5p hsa-miR-34b-3p hsa-let-7a-5p hsa-miR-1827 hsa-miR-3650 hsa-miR-298 hsa-miR-429 hsa-miR-4645-3p hsa-miR-211-5p
hsa-miR-542-3p hsa-miR-150-5p hsa-miR-4716-3p hsa-miR-1305 hsa-miR-6884-5p hsa-miR-5196-5p hsa-miR-16-5p hsa-miR-548az-5p hsa-miR-126-3p hsa-miR-612 hsa-miR-365a-3p hsa-miR-6784-3p hsa-miR-6086 hsa-miR-6780a-5p hsa-miR-6511a-3p hsa-miR-6720-5p hsa-miR-5587-3p hsa-miR-3126-5p hsa-miR-196a-3p hsa-miR-19b-3p hsa-miR-29b-3p hsa-miR-6768-3p hsa-miR-5089-5p hsa-miR-587 hsa-miR-4731-5p
hsa-miR-6831-5p hsa-miR-6864-5p hsa-miR-30c-5p hsa-miR-4640-3p hsa-miR-6802-3p hsa-miR-4739 hsa-miR-484 hsa-miR-373-3p hsa-miR-520d-3p hsa-miR-4433a-3p hsa-miR-1264 hsa-miR-4287 hsa-miR-6749-3p hsa-miR-6508-3p hsa-miR-142-3p hsa-miR-15b-5p hsa-miR-3152-5p hsa-miR-3928-3p hsa-miR-1284 hsa-miR-485-5p hsa-miR-4735-5p hsa-miR-19a-3p hsa-miR-7111-5p hsa-miR-190a-3p hsa-miR-331-3p
hsa-miR-509-5p hsa-miR-223-3p hsa-miR-26a-1-3p hsa-miR-186-5p hsa-miR-3179 hsa-miR-3612 hsa-miR-6858-5p hsa-miR-2467-3p hsa-miR-128-3p hsa-miR-1247-3p hsa-miR-6742-3p hsa-miR-8085 hsa-miR-6862-3p hsa-miR-92b-3p hsa-miR-1197 hsa-miR-18a-3p hsa-let-7f-5p hsa-miR-190b-5p hsa-miR-191-5p hsa-miR-877-3p hsa-miR-5189-5p hsa-miR-3664-3p hsa-miR-16-1-3p hsa-miR-940 hsa-miR-562
hsa-miR-4756-5p hsa-miR-125b-5p hsa-miR-182-5p hsa-miR-383-3p hsa-miR-153-3p hsa-miR-1281 hsa-miR-30c-2-3p hsa-miR-3689b-3p hsa-miR-510-3p hsa-miR-6130 hsa-miR-6731-5p hsa-miR-6889-3p hsa-miR-32-5p hsa-miR-455-3p hsa-miR-6516-5p hsa-miR-4668-5p hsa-miR-8485 hsa-miR-1294 hsa-miR-661

microRNA set: response to toxic substance (GO:0009636)
